PMC2915629__F4
Homo sapiens, Harmonizome dataset PFOCR Pathway Figure Associations 2023

Identification of RON-targeting genes (Pathway Figure Optical Character Recognition, )

Study: PMC2915629
Link: https://pfocr.wikipathways.org/figures/PMC2915629__F4.html
Set type: pathway

Genes (19):
ATF3, FGFR3, FOS, GHR, HCFC1, HOXA11, JUN, LMX1B, MAPT, NFIC, PRKCZ, PTPRU, RB1, RBBP6, SLC6A2, TCF3, TP53BP2, UBC, YY1
